Arhgap12
Mus musculus, miEAA, miRTarBase mature

microRNAs (5):
- mmu-miR-329-3p
- mmu-miR-362-3p
- mmu-miR-3971
- mmu-miR-466f-3p
- mmu-miR-466i-3p
